GO term: stearoyl-CoA 9-desaturase activity
Species: Aspergillus nidulans FGSC A4
Database: Gene Ontology annotations
Description: Catalysis of the reaction: 2 Fe(II)-[cytochrome b5] + 2 H+ + O2 + octadecanoyl-CoA = (9Z)-octadecenoyl-CoA + 2 Fe(III)-[cytochrome b5] + 2 H2O.
Identifier: GO:0004768
Parent terms: is a acyl-CoA desaturase activity
Aspect: molecular function
Evidence codes: IBA biological aspect of ancestor; IEA electronic annotation

Genes annotated directly (2):
- ANIA_04135 (stearoyl-CoA 9-desaturase sdeB): enables, IBA; IEA
- ANIA_06731 (stearoyl-CoA 9-desaturase sdeA): enables, IBA; IEA
